Organism: Caenorhabditis elegans
Source: Gene Ontology annotations
Aspect: biological process
Evidence codes: IBA biological aspect of ancestor; IMP mutant phenotype; NAS non-traceable author statement

Genes annotated directly (3):
- ama-1 (DNA-directed RNA polymerase II subunit RPB1): involved in, IMP PMID:2076819; IMP PMID:6630208; IBA
- ncbp-1 (Nuclear cap-binding protein subunit 1): involved in, NAS PMID:24354960
- ncbp-2 (Nuclear cap-binding protein subunit 2): involved in, NAS PMID:24354960

Complexes and other annotated entities (1):
- Nuclear cap-binding complex: involved in, NAS PMID:24354960

GO term: mRNA transcription by RNA polymerase II
The cellular synthesis of messenger RNA (mRNA) from a DNA template by RNA polymerase II, originating at an RNA polymerase II promoter.
Identifier: GO:0042789
Synonyms: mRNA transcription from Pol II promoter; mRNA transcription from RNA polymerase II promoter
Parent terms: is a transcription by RNA polymerase II; is a mRNA transcription
